Gene list: ergic
Species: Homo sapiens
Database: Harmonizome dataset GeneRIF Biological Term Annotations
Description: A complex system of membrane-bounded compartments located between endoplasmic reticulum (ER) and the Golgi complex, with a distinctive membrane protein composition; involved in ER-to-Golgi transport. (Gene Ontology, GO_0005793)
Set type: biological term
Association: gene-biological term associations from literature-supported statements describing functions of genes
Measurement: association by literature curation

Genes (8):
- CASR (calcium sensing receptor)
- INPP5B (inositol polyphosphate-5-phosphatase B)
- LMAN1 (lectin, mannose binding 1)
- STX17 (syntaxin 17)
- SURF4 (surfeit 4)
- TAP1 (transporter 1, ATP binding cassette subfamily B member)
- TMED2 (transmembrane p24 trafficking protein 2)
- YIPF5 (Yip1 domain family member 5)
